Organism: Mus musculus
Source: Rat Genome Database disease ontology annotations
Evidence codes: IAGP association of genotype and phenotype; IEP expression pattern; IMP mutant phenotype; ISO sequence orthology

Genes annotated directly (16):
- Kash5 (KASH domain containing 5): ISO from ClinVar PMID:25741868
- Gopc (golgi associated PDZ and coiled-coil motif containing): IAGP from MouseDO
- Fancm (Fanconi anemia, complementation group M): ISO from ClinVar PMID:17289582
- Bscl2 (BSCL2 lipid droplet biogenesis associated, seipin): ISO PMID:25934999
- Cftr (CF transmembrane conductance regulator): ISO from CTD PMID:10856487; ISO from ClinVar PMID:11280952
- Bcl2l2 (BCL2-like 2): IMP PMID:9770502
- Hsd17b10 (hydroxysteroid (17-beta) dehydrogenase 10): IEP PMID:9851691
- Nr5a1 (nuclear receptor subfamily 5, group A, member 1): ISO from ClinVar PMID:25741868
- Epas1 (endothelial PAS domain protein 1): IMP PMID:14608355
- Brdt (bromodomain, testis-specific): ISO PMID:22035730 | susceptibility, ISO PMID:22016351
- Bcl2 (B cell leukemia/lymphoma 2): ISO from CTD PMID:20610805
- Ar (androgen receptor): ISO from ClinVar PMID:10946887
- Mcmdc2 (minichromosome maintenance domain containing 2): ISO from ClinVar PMID:25741868
- Ercc1 (excision repair cross-complementing rodent repair deficiency, complementation group 1): susceptibility, ISO PMID:18616887
- Sycp3 (synaptonemal complex protein 3): IAGP from MouseDO; ISO from CTD PMID:14643120
- Alb (albumin): ISO from CTD PMID:27289041

Genes annotated directly: ISO from ClinVar (10):
Hfm1, Tdrkh, Dmc1, Henmt1, Dazl, Mov10l1, Terb1, Tdrd9, Ddx25, Rec8

Further genes annotated to more specific terms (37):
Tex11, Ddx3y, Slc26a8, Tex14, Syce1, Adgrg2, Mybpc3, Cldn2, Kcnq1, Meiob, Lmna, Dmrt1, Zmynd15, Terb2, Spo11, Tnni3, Tex15, Scarf2, M1ap, Zswim7, Tdrd12, Trim71, Pnldc1, Rad21l, Stag3,
Msh6, Msh4, Fbn1, Rpl10l, Xrcc2, Axdnd1, Klhl10, Srsf6, Brca2, Foxp3, Rnf212, 4930447C04Rik

Disease: azoospermia
A male infertility disease characterized by the absence of any measurable level of sperm in semen.
Identifier: DOID:14227
Parent terms: is a male infertility
Child terms with annotated genes: spermatogenic failure 3 (35); spermatogenic failure 15 (1); spermatogenic failure 4 (3); spermatogenic failure 22 (1); spermatogenic failure 14 (1); spermatogenic failure 23 (1); X-linked spermatogenic failure 2 (1); congenital bilateral absence of vas deferens (2); spermatogenic failure 48 (1); spermatogenic failure 52 (2); spermatogenic failure 50 (1); spermatogenic failure 61 (1); spermatogenic failure 62 (1); spermatogenic failure 60 (1); spermatogenic failure 59 (1); AZOOSPERMIA, OBSTRUCTIVE, WITH NEPHROLITHIASIS (1)
